decreased placental labyrinth size
Mus musculus (genes given as human orthologs), Harmonizome dataset MPO Gene-Phenotype Associations

reduction in the size of the structure where embryonic blood vessels are surrounded by trophoblast cells and maternal blood (Mammalian Phenotype Ontology, MP_0011521)

Link: http://www.informatics.jax.org/searches/Phat.cgi?id=MP:0011521
Set type: phenotype
Association: gene-phenotype associations from phenotyping studies of knockout mice
Measurement: association by various assays depending on phenotype

Genes (38):
- MAPK1 (mitogen-activated protein kinase 1)
- DLK1 (delta like non-canonical Notch ligand 1)
- GJB3 (gap junction protein beta 3)
- CSF2 (colony stimulating factor 2)
- MYH9 (myosin heavy chain 9)
- HOXA13 (homeobox A13)
- C3 (complement C3)
- GRB2 (growth factor receptor bound protein 2)
- CDH1 (cadherin 1)
- MAPK14 (mitogen-activated protein kinase 14)
- ARAP3 (ArfGAP with RhoGAP domain, ankyrin repeat and PH domain 3)
- LAMA5 (laminin subunit alpha 5)
- ITGB8 (integrin subunit beta 8)
- AKT1 (AKT serine/threonine kinase 1)
- SSR3 (signal sequence receptor subunit 3)
- EGFR (epidermal growth factor receptor)
- UBR4 (ubiquitin protein ligase E3 component n-recognin 4)
- NODAL (nodal growth differentiation factor)
- PAXIP1 (PAX interacting protein 1)
- AGO2 (argonaute RISC catalytic component 2)
- PTP4A2 (protein tyrosine phosphatase 4A2)
- CITED1 (Cbp/p300 interacting transactivator with ED-rich tail 1)
- LLGL2 (LLGL scribble cell polarity complex component 2)
- CHM (CHM Rab escort protein)
- ELAVL1 (ELAV like RNA binding protein 1)
- MYC (MYC proto-oncogene, bHLH transcription factor)
- NSDHL (NAD(P) dependent 3-beta-hydroxysteroid dehydrogenase NSDHL)
- ZFP36L1 (ZFP36 like 1 zinc finger CCCH-type)
- DDX11 (DEAD/H-box helicase 11)
- NUMB (NUMB endocytic adaptor protein)
- GAB1 (GRB2 associated binding protein 1)
- GJB2 (gap junction protein beta 2)
- ALKBH1 (alkB homolog 1, histone H2A dioxygenase)
- TTPA (alpha tocopherol transfer protein)
- ITGAV (integrin subunit alpha V)
- FZR1 (fizzy and cell division cycle 20 related 1)
- PPARD (peroxisome proliferator activated receptor delta)
- PPARG (peroxisome proliferator activated receptor gamma)
